Organism: Homo sapiens
Source: DisGeNET, curated associations
Class: Disease or Syndrome

Associated genes (5):
- MYH7 (myosin heavy chain 7): score 0.57; CTD, GENOMICS_ENGLAND; 1 papers
- TTN (titin): score 0.57; CTD, GENOMICS_ENGLAND; 2 papers
- HSPB8 (heat shock protein family B (small) member 8): score 0.42; GENOMICS_ENGLAND; 1 papers
- MATR3 (matrin 3): score 0.40; GENOMICS_ENGLAND; 0 papers
- GNE (glucosamine (UDP-N-acetyl)-2-epimerase/N-acetylmannosamine kinase): score 0.37; GENOMICS_ENGLAND; 1 papers

Disease: Distal Muscular Dystrophies
UMLS: C0751336
